Organism: Gallus gallus
Source: miEAA, miRBase Seed family mature

microRNAs (1):
- gga-miR-6596-3p

microRNA set: GGAGCUC
